# ABROCITINIB

Organism: Homo sapiens
Source: DGIdb

Targets (5):
- CYP2C19 (cytochrome P450 family 2 subfamily C member 19): PharmGKB
- CYP2C9 (cytochrome P450 family 2 subfamily C member 9): PharmGKB
- JAK1 (Janus kinase 1): inhibitor; ChEMBL, GuideToPharmacology
- JAK2 (Janus kinase 2): inhibitor; GuideToPharmacology
- PTK2B (protein tyrosine kinase 2 beta): TTD
